Organism: Mus musculus
Source: miEAA, NPInter mature

microRNAs (1):
mmu-miR-1a-3p

microRNA set: Rdh8
